GOMF_MICROFIBRIL_BINDING
Mus musculus, MSigDB 2026.2.Mm, GO molecular function

microfibril binding

Exact source: GO:0050436

Members (7):
- Mfap5 (microfibrillar associated protein 5)
- Polr2a (polymerase (RNA) II (DNA directed) polypeptide A)
- Vwa1 (von Willebrand factor A domain containing 1)
- Adamtsl5 (ADAMTS-like 5)
- Ltbp2 (latent transforming growth factor beta binding protein 2)
- Ltbp1 (latent transforming growth factor beta binding protein 1)
- Adamtsl2 (ADAMTS-like 2)
